LONRF3
Homo sapiens, miEAA, miRTarBase mature

microRNAs (81):
- hsa-miR-106a-3p
- hsa-miR-1237-3p
- hsa-miR-1249-5p
- hsa-miR-1252-5p
- hsa-miR-126-5p
- hsa-miR-1277-5p
- hsa-miR-1321
- hsa-miR-137-3p
- hsa-miR-149-3p
- hsa-miR-15a-3p
- hsa-miR-190a-3p
- hsa-miR-25-3p
- hsa-miR-3127-3p
- hsa-miR-3129-3p
- hsa-miR-3153
- hsa-miR-3182
- hsa-miR-32-5p
- hsa-miR-3202
- hsa-miR-329-3p
- hsa-miR-362-3p
- hsa-miR-363-3p
- hsa-miR-367-3p
- hsa-miR-3926
- hsa-miR-3941
- hsa-miR-4311
- hsa-miR-433-3p
- hsa-miR-4463
- hsa-miR-4476
- hsa-miR-4494
- hsa-miR-4510
- hsa-miR-4524b-3p
- hsa-miR-4637
- hsa-miR-4652-3p
- hsa-miR-4662a-3p
- hsa-miR-4699-3p
- hsa-miR-4704-3p
- hsa-miR-4717-5p
- hsa-miR-4728-5p
- hsa-miR-4739
- hsa-miR-4756-5p
- hsa-miR-4789-3p
- hsa-miR-4789-5p
- hsa-miR-4795-3p
- hsa-miR-499b-5p
- hsa-miR-5011-5p
- hsa-miR-5088-3p
- hsa-miR-548ae-3p
- hsa-miR-548ah-3p
- hsa-miR-548aj-3p
- hsa-miR-548am-3p
- hsa-miR-548aq-3p
- hsa-miR-548j-3p
- hsa-miR-548u
- hsa-miR-548x-3p
- hsa-miR-5583-5p
- hsa-miR-5584-5p
- hsa-miR-5692a
- hsa-miR-5704
- hsa-miR-603
- hsa-miR-605-5p
- hsa-miR-6127
- hsa-miR-6129
- hsa-miR-6130
- hsa-miR-6133
- hsa-miR-645
- hsa-miR-656-3p
- hsa-miR-6733-5p
- hsa-miR-6739-5p
- hsa-miR-6756-3p
- hsa-miR-6758-5p
- hsa-miR-6785-5p
- hsa-miR-6797-5p
- hsa-miR-6856-5p
- hsa-miR-6873-5p
- hsa-miR-6876-5p
- hsa-miR-6883-5p
- hsa-miR-7161-5p
- hsa-miR-7515
- hsa-miR-8485
- hsa-miR-92a-3p
- hsa-miR-92b-3p
